E2F4 (E2F transcription factor 4)
Homo sapiens, ChIP-Atlas target genes

Method: ChIP-seq peaks within 1 kb of the transcription start site, averaged over public experiments; at most 1,000 genes are listed

Genes ranked by mean peak score (1000):
FANCD2, UBE2T, ZFPL1, CDCA5, RAD54L, SPC25, PBK, NUF2, MAD2L1, SKA1, BLM, E2F3, ZBED11, SGO1, RRM2, PRCP, DDIAS, ZWINT, HASPIN, KNL1, TICRR, KIF23, XRCC2, IQGAP3, CENPW,
RCCD1, KIF15, KIAA1143, KIF18B, DIAPH3, BUB1B, TBC1D31, PTRHD1, CENPO, KIF20A, BRD8, CEP152, AURKB, MAMSTR, MATCAP2, ANLN, PARPBP, NUP37, H3C15, H3C14, MSH5, CDC25C, AHCTF1, MTFR2, INCENP,
ASPM, NUDT2, KIF24, PCLAF, PLK1, TRIP13, BRD9, EDC3, CEP128, TROAP, H3C2, NDC80, METTL4, KIF2C, SPAG5, FAAP24, CEP89, ALG8, TK1, RFC3, SHC1, CKS1B, NUDT15, REXO5, ERI2,
CENPN, EXO1, KIF14, GTSE1, RHNO1, FOXM1, SMC6, GEN1, SNIP1, CENPS-CORT, CENPS, PPWD1, CENPK, BUB1, STIL, RAD54B, FAM76B, CEP57, H2BC13, H2AC13, ATAD5, DNA2, BRIP1, CCDC150, RECQL4,
LRRC14, RPS13, RFC4, FAM110A, TTK, NEK2, DEPDC1B, UBE2C, RUMY3, MIS18BP1, CDKN2D, NCAPG, C2orf69, CLSPN, SPC24, DSCC1, MAP3K7, SLX1B, SLX1A, BOLA2B, BOLA2, CMSS1, LSM5, SRGAP2, RUMY1,
TTF2, NOLC1, ARHGEF39, PRC1, SRGAP2C, RPS29, LRR1, RUMY2, SRGAP2B, RUMY4, GINS3, MND1, ATAD2, ZNF331, NOL8, CENPP, H2BC14, H2AC14, HMGB1, METTL18, FIRRM, NCAPH, RBSN, CEP55, C10orf88,
NEMP1, ZNF688, BOLA2-SMG1P6, BIRC5, TRAIP, COX8A, ESCO2, H2BC17, DLGAP5, YME1L1, SETD5, THAP10, LRRC49, TCF19, CCHCR1, RRM1, CKAP5, C5orf34, SLF1, KIAA0825, ARID3B, SHCBP1, MMS22L, CTCF, H2AZ1,
POC1A, CDCA8, AIRIM, CEP295, MCM3, MZT1, BORA, MYBL2, FOXN2, HCN3, CDC20, CDIN1, PCNT, C21orf58, RACGAP1, H1-2, LTN1, RAD18, CIT, MKI67, TIMELESS, CENPF, KBTBD6, STARD6, C18orf54,
DEPDC1, MELK, TOPBP1, TF, SNRPD2, QPCTL, NUP107, GMNN, PCNA, CDC6, DBF4B, DSN1, VPS26B, NCAPD3, MIS18A, KIFC1, ARHGAP19, RARS2, ORC3, MYO9B, HAUS8, ASF1B, GINS2, FANCM, TRIM59,
SYCE2, UNG, CDC23, SKA3, MRPL57, TIAL1, LIN9, TMEM258, FEN1, PEX19, CHCHD2, CENPA, DCLRE1B, AP4B1, RECQL, GOLT1B, CDK1, HROB, H2AC16, SPDL1, SGO2, RBM15, MOSPD2, FANCB, CEP192,
RTTN, ZNF473, VRK3, SASS6, POLD3, NUP133, PDZD11, KIF4A, IPO11, RMI2, TNKS, TCOF1, ZNF888, NET1, PLK4, CDC25A, PRKDC, MCM4, SKA2, PRR11, GORASP2, TEDC1, PSMC3IP, ASH2L, PXMP2,
POLE, METTL2A, FANCA, SMC2, GGH, UBE3D, DUT, CASP8AP2, HMGB2, VPS29, RAD9B, TRIM37, METTL15, KIF18A, SRSF1, TMEM129, TACC3, CKAP2L, H2AX, TEX14, RAD51C, CEP135, RAD51, AUNIP, ZNF367,
UMAD1, PLAA, IFT74, NEIL3, RDM1, KCTD9, CDCA2, METTL2B, RTKN2, EIF3F, PPIH, CHAMP1, CCM2, MYBL1, NUDT1, MRM2, UHRF1, FANCL, NCAPD2, MRPL51, CCDC34, FBXO43, INTS7, DTL, XRCC4,
TMEM167A, PPIL4, VRK1, FBXL20, NEU1, KIF11, CDC25B, LIN52, ALDH6A1, VPS35, ITGB3BP, EFCAB7, ESPL1, CSTF2T, RPS20, POLD1, CCNA2, SUCLG1, LOC100287896, LIPT2, RCC1, BAHCC1, CENPI, ZFYVE21, XRCC3,
ING2, DCLRE1C, CCDC77, ZGRF1, LARP7, TEDC2, LOC112694756, TMED5, CCDC18, TPX2, NFATC2IP, CDT1, C19orf48P, CSTF3, FANCC, MDC1, SUV39H1, UBE2S, CDCA4, H2BC11, H2AC11, NOP58, MRPL27, EME1, RFX1,
RFC5, POLQ, SLBP, ANP32E, IKBIP, APAF1, NAP1L4, PPP2R3B, CCNG2, TTC33, TRMT2A, RFC1, RANBP1, CDKN3, SMC3, IER5L, KIF22, DGCR8, RFC2, IER5, MXD3, CGGBP1, C3orf38, OIP5, NUSAP1,
MCM10, DMTF1, TAF11, UCHL5, RO60, PRIM2, PIAS1, ING5, FANCI, CKAP2, ABCB6, PPID, CEP43, GINS1, RSRC1, ALG10, H4C15, H4C14, SNRPA, ACTMAP, BRCA1, MPC1, COQ2, RPUSD1, CHTF18,
CCNB2, ZNF724, SMPD4, MZT2B, RAB8A, TTI1, RPRD1B, ZNF684, ISCU, SNX5, MGME1, OBI1, FBXO48, APLF, CYCS, TOP1, DCK, NUMA1, LRTOMT, HJURP, DARS2, CENPL, CCNB1, INKA2, DDX20,
ZNF530, STRADA, HMBS, COP1, POLE3, CC2D1A, C9orf43, BRME1, TCERG1, MTF2, MMUT, GBA1, CENPQ, ERI1, RBL1, SNRPB, ARHGAP11A-SCG5, ARHGAP11A, ANKS1A, AGFG2, RAD51AP1, FERRY3, FAM24B, ZAR1L, BRCA2,
PPIG, H4C3, WEE1, FBXO5, CHEK1, ICA1L, ALDH16A1, C9orf40, LSM14B, TUBA1B, NSUN6, WDR62, THAP8, SUV39H2, GINS4, POLN, HAUS3, SMC4, IFT80, FDXR, IRF3, BCL2L12, SHQ1, PABIR3, PABIR2,
DIP2A, METTL3, KAZALD1, HSCB, CHEK2, HINT3, DZIP3, CIP2A, ADSS2, TOP2A, ZRANB3, R3HDM1, TMEM116, ERP29, TYMSOS, TYMS, ZSWIM9, LIG1, CCNE1, TLE4, E2F7, MYC, POLE2, FAM111A, AEN,
DDX11, GTPBP3, CRYBG1, FHOD1, KDM4D, CWC15, SLC3A2, SCLT1, C4orf33, HAUS6, RANBP3, MZT2A, STAG1, YEATS4, KPNA2, SACK1D, PIF1, TONSL, NCAPH2, LMF2, PSMG2, CEP76, TRMT6, MCM8, RNASEH2A,
TMEM126B, DLG2, MNS1, HNRNPAB, ECT2, RFWD3, ZDHHC12, DDX21, EXOSC6, INTS12, GSTCD, PNPLA8, TMEM245, FAM222A, XRCC1, TTC32, SMC1A, RIBC1, MRPS11, MRPL46, MSH6, LIN54, INIP, XPC, LSM3,
SNRPC, PAQR4, AARS2, S100A13, CHTOP, H1-3, FIGNL1, OARD1, NFYA, TMEM203, NDOR1, ZNF682, CENPH, MTBP, MRPL13, TCP1, MRPL18, SPRY4, SAE1, TAF5, RNF26, SARNP, ORMDL2, LOC100421372, HSPA14,
CDNF, LSM4, CDC7, HMGB3, NUP205, NUP42, GPSM2, FAM111B, C12orf75, NUP85, ANAPC15, PSMC3, AKAP7, E2F1, UFD1, CDC45, PTTG1, H2BC12, H2AC12, WDR53, FBXO45, LENG1, PARP2, PDIA4, ERCC6L,
MCOLN1, ZNFX1, TIPIN, MIS12, DERL2, SRSF2, MFSD11, CKS2, NDUFS1, EEF1B2, KRR1, ZNF443, IFI27L1, DDX24, EXOSC8, TDP1, NUDCD2, HMMR, ANAPC11, ALYREF, RPA2, CEP131, GPHN, MALT1, HNRNPUL1,
ZWILCH, RPL4, TXNDC16, GPR137C, NUP155, FIGN, PRPSAP1, ZNF823, FBXO8, CEP44, MTAP, CDCA7, IPMK, CISD1, TPRA1, MCM2, NSD2, TPRKB, POP7, HELLS, ZNF687, TERF1, PUM2, H2AZ2, TMPO,
CENPM, DNAH6, RASAL2, PIMREG, FLAD1, THOC2, KLHL12, E2F8, AKAP11, EFCAB11, RAD21, PNRC2, TRMT61B, THOC3, RMDN3, PHF1, VAPB, PRPF40A, ARL6IP6, RELCH, PIGN, MTHFD1, ZNF107, ORC2, AATF,
ALG10B, SUMO1, ZNF813, PARD6B, SUZ12, RIF1, GPANK1, CSNK2B, MCM7, AP4M1, SNRNP25, POLR3K, CEP72, TTC21B, PRADC1, CCT7, PPIL3, NIF3L1, CDK19, AMD1, PC, UBAP2, ZNF138, KHK, E2F2,
GID8, DIDO1, C5orf24, CNPY3, PALB2, DCTN5, ESYT1, CNTLN, DDX10, UBL7, WRAP53, TP53, RNASEH2C, CREBZF, DNAJC9, APOBEC3B, TIMM21, FBXO15, SLC25A14, HSP90B1, TRIM33, MPDU1, LOC100996842, TNPO1, H3C7,
H2BC9, ACAD9, NADK2, SYNGR4, NUP214, UBP1, MSH2, NUDCD1, HAUS4, NASP, KNTC1, ZNF850, FKBP5, ZNF273, GPN3, FAM216A, MFAP1, ZNF441, ZNF430, WDHD1, SOCS4, GLO1, AAAS, POU2F1, H2AC8,
MCM6, SLC25A40, DBF4, PIP4P1, NUP35, FANCG, MCM5, ODF2, ZNF300, SAC3D1, GPR19, RAD52, ATAD3B, OXR1, LOC101927572, ALKBH6, HAUS5, PRPF38A, ORC1, HNRNPA0, L3MBTL2, GABPB2, CCDC28A, MRPL17, CTDSPL2,
MED30, TTC23, LRRC28, USP37, CNOT9, RAD9A, CHAF1A, SIRT1, PAN2, AK2, EXOC4, EMSY, SRSF10, PLIN5, ZNF680, PGP, OSTC, MRE11, ANKRD49, TPM3, SIVA1, SDHAF1, LRRC57, HAUS2, RAB11FIP5,
IPO9, XPO1, RPS16, TUBGCP5, ZNF714, NPM1, LNPK, EBP, THEM6, ADAT1, KIF2A, KNSTRN, PNO1, NUCKS1, TP53BP1, UBR7, GON7, DNMT3B, CTSV, H2BC8, ZNF85, LEMD3, ETFDH, C4orf46, PEX3,
ADAT2, RNASEH2B, DHX15, ZNF785, ZNF100, CSE1L, RIC8B, MRPL37, CYB5R5, AKIRIN2, KIAA1586, FNTB, ZNF268, TPD52L2, H3C4, CIAO2A, LRRCC1, POLA1, SRSF11, LRRC40, FAM161A, MTRF1L, ATAD3A, CHAF1B, EXOSC9,
PIM1, SINHCAF, WBP11, C12orf60, RTEL1, EIF2AK3, FAM185A, RBM28, SMYD4, RPA1, HR, SH3GL1, SMG9, ZNF92, GMPPB, C2CD4A, POC5, HMGN2, HLTF, ZNF180, MVK, H2AC17, PARD6A, ACD, ADAM15,
AGPAT5, FZR1, RPP30, DDX39A, HAT1, PROSER1, NHLRC3, CENPE, XTBD1, MORN3, SREK1IP1, CWC27, NABP2, RPAIN, NUP88, LRRC45, CENPX, RPRD2, WDR90, HNRNPA1, CBX5, PTPDC1, PLGRKT, COPRS, TRIQK,
SKP2, LMBRD2, GCHFR, PRPF4, CDC26, AFG2A, NUDT6, GTF3C2, NFKBID, CWF19L1, BLOC1S1, FOXN4, BUB3, KHSRP, VCPKMT, SFXN5, ZNF66, CSTF1, AURKA, QTRT1, CDKAL1, MTRNR2L8, CIMIP5, CNOT8, RAB1A,
TMEM97, XRCC5, WRN, PURG, DEK, MAGOHB, TFDP1, TBC1D15, PDS5A, DPYSL2, ZNF101, PIGK, NOM1, LUC7L2, YTHDF1, RNPS1, SHMT1, PYCR3, SFPQ, SF3A2, PLEKHJ1, SLC25A3, PLSCR1, H4C12, ZNF799,
CDS2, COMMD4, EZH2, ZNF789, ZNF45, CWF19L2, CEP120, U2SURP, C1orf159, ZNF701, UBXN11, TTF1, EMC4, DYNC2I2, KIFBP, LLPH, CHERP, UQCC2, CKLF-CMTM1, CKLF, TNPO2, H3C3, CCDC171, ZNF451, SART1
